translation release factor activity, codon specific
Dictyostelium discoideum, Gene Ontology annotations

A translation release factor that is specific for one or more particular termination codons; acts at the ribosomal A-site and require polypeptidyl-tRNA at the P-site.

Identifier: GO:0016149
Parent terms: is a translation release factor activity
Aspect: molecular function
Evidence codes: IBA biological aspect of ancestor

Genes annotated directly (2):
- prfB (class I peptide chain release factor): enables, IBA
- erf1 (eukaryotic petide chain release factor subunit 1): enables, IBA
